# hematopoietic progenitor cell differentiation

Organism: Rattus norvegicus
Source: Gene Ontology annotations
Aspect: biological process
Evidence codes: IBA biological aspect of ancestor; IEA electronic annotation; ISO sequence orthology; ISS sequence or structural similarity

The process in which precursor cell type acquires the specialized features of a hematopoietic progenitor cell, a class of cell types including myeloid progenitor cells and lymphoid progenitor cells.

Genes annotated directly (6):
- Armc6 (armadillo repeat containing 6): acts upstream of or within, ISO | involved in, IBA
- Bmp4 (bone morphogenetic protein 4): acts upstream of or within, ISO | involved in, ISS; ISO
- Inhba (inhibin subunit beta A): acts upstream of or within, ISO | involved in, ISS; IEA; ISO
- Kit (KIT proto-oncogene receptor tyrosine kinase): involved in, IEA
- Sbds (Sbds, ribosome maturation factor): involved in, ISS; IEA; ISO
- Tgfb1 (transforming growth factor, beta 1): involved in, ISS; IEA; ISO

Genes annotated directly: involved in, ISO (6):
Atf2, Atf7, Bloc1s2, Fstl3, Sfrp1, Tp53

Genes annotated directly: acts upstream of or within, ISO (76):
- Rest (RE1-silencing transcription factor)
- Siglecg (sialic acid binding Ig-like lectin G)
- Acp6 (acid phosphatase 6, lysophosphatidic)
- Cebpd (CCAAT/enhancer binding protein delta)
- Tcaf2 (TRPM8 channel associated factor 2)
- Rlig1 (RNA 5'-phosphate and 3'-OH ligase 1)
- Mmp21 (matrix metallopeptidase 21)
- Lipa (lipase A, lysosomal acid type)
- Psen1 (presenilin 1)
- Sirpa (signal-regulatory protein alpha)
- Mrgprx1 (MAS related GPR family member X1)
- Tmem190 (transmembrane protein 190)
- Sipa1l3 (signal-induced proliferation-associated 1 like 3)
- Ssbp3 (single stranded DNA binding protein 3)
- Cdk6 (cyclin-dependent kinase 6)
- Hyal2 (hyaluronidase 2)
- Heatr9 (HEAT repeat containing 9)
- Ptprq (protein tyrosine phosphatase, receptor type, Q)
- Wdr7 (WD repeat domain 7)
- Rbm47 (RNA binding motif protein 47)
- Ext1 (exostosin glycosyltransferase 1)
- Rrs1 (regulator of ribosome synthesis 1)
- Tnfrsf13b (TNF receptor superfamily member 13B)
- Smpd3 (sphingomyelin phosphodiesterase 3)
- Slc8a3 (solute carrier family 8 member A3)
- Tent2 (terminal nucleotidyltransferase 2)
- Cited2 (Cbp/p300 interacting transactivator with ED-rich tail 2)
- Dock1 (dedicator of cyto-kinesis 1)
- Muc4 (mucin 4, cell surface associated)
- Eef2 (eukaryotic translation elongation factor 2)
- Dock7 (dedicator of cytokinesis 7)
- Agpat5 (1-acylglycerol-3-phosphate O-acyltransferase 5)
- Zswim9 (zinc finger SWIM-type containing 9)
- Anln (anillin, actin binding protein)
- Dnai4 (dynein axonemal intermediate chain 4)
- Wdr38 (WD repeat domain 38)
- Thsd1 (thrombospondin type 1 domain containing 1)
- Tmem91 (transmembrane protein 91)
- Zfp865 (zinc finger protein 865)
- Popdc1 (popeye domain cAMP effector 1)
- Srsf4 (serine and arginine rich splicing factor 4)
- Ptpn6 (protein tyrosine phosphatase, non-receptor type 6)
- Kcp (kielin cysteine rich BMP regulator)
- Adar (adenosine deaminase, RNA-specific)
- Dhtkd1 (dehydrogenase E1 and transketolase domain containing 1)
- Arl11 (ARF like GTPase 11)
- Zfat (zinc finger and AT hook domain containing)
- Muc19 (mucin 19, oligomeric)
- Ciao3 (cytosolic iron-sulfur assembly component 3)
- Psen2 (presenilin 2)
- Arhgef7 (Rho guanine nucleotide exchange factor 7)
- Ptprz1 (protein tyrosine phosphatase, receptor type Z1)
- Dact2 (dishevelled-binding antagonist of beta-catenin 2)
- Pld4 (phospholipase D family, member 4)
- Tifab (TIFA inhibitor)
- Eml1 (EMAP like 1)
- Hoxb3 (homeo box B3)
- Pygo1 (pygopus family PHD finger 1)
- Apobec3 (apolipoprotein B mRNA editing enzyme catalytic subunit 3)
- Top2a (DNA topoisomerase II alpha)
- Kcnab2 (potassium voltage-gated channel subfamily A regulatory beta subunit 2)
- Esco2 (establishment of sister chromatid cohesion N-acetyltransferase 2)
- Col24a1 (collagen type XXIV alpha 1 chain)
- Samd9l (sterile alpha motif domain containing 9 like)
- Ppp4r2 (protein phosphatase 4, regulatory subunit 2)
- Zbtb24 (zinc finger and BTB domain containing 24)
- Ston2 (stonin 2)
- Ap3b1 (adaptor related protein complex 3 subunit beta 1)
- Serpinb12 (serpin family B member 12)
- Krt75 (keratin 75)
- Slc7a6os (solute carrier family 7, member 6 opposite strand)
- Gpatch4 (G patch domain containing 4)
- Sin3a (SIN3 transcription regulator family member A)
- Herc6 (HECT and RLD domain containing E3 ubiquitin protein ligase family member 6)
- Tmem143 (transmembrane protein 143)
- Pdgfra (platelet derived growth factor receptor alpha)

Genes annotated directly: involved in, IEA; ISO (5):
Fst, Plek, Mixl1, Lyn, Ptprc

Further genes annotated to more specific terms (42):
- Fancb (FA complementation group B)
- Mir126a (microRNA 126a)
- Shh (sonic hedgehog signaling molecule)
- Jam3 (junctional adhesion molecule 3)
- Batf (basic leucine zipper ATF-like transcription factor)
- Ufl1 (Ufm1-specific ligase 1)
- Bcl2 (BCL2, apoptosis regulator)
- Abcg2 (ATP binding cassette subfamily G member 2)
- Flt3 (Fms related receptor tyrosine kinase 3)
- Xrcc4 (X-ray repair cross complementing 4)
- Sp7 (Sp7 transcription factor)
- Gata3 (GATA binding protein 3)
- Xrcc5 (X-ray repair cross complementing 5)
- Spi1 (Spi-1 proto-oncogene)
- Lmbr1l (limb development membrane protein 1-like)
- Mlf1 (myeloid leukemia factor 1)
- Lig4 (DNA ligase 4)
- Runx1 (RUNX family transcription factor 1)
- Mir181c (microRNA 181c)
- Tal1 (TAL bHLH transcription factor 1, erythroid differentiation factor)
- Mir542-3 (microRNA mir-542-3)
- Mir155 (microRNA 155)
- Chd2 (chromodomain helicase DNA binding protein 2)
- Mir125b1 (microRNA 125b-1)
- Prkdc (protein kinase, DNA-activated, catalytic subunit)
- Mir125b2 (microRNA 125b-2)
- Mir130a (microRNA 130a)
- Sox4 (SRY-box transcription factor 4)
- Ercc2 (ERCC excision repair 2, TFIIH core complex helicase subunit)
- Trex1 (three prime repair exonuclease 1)
- Mir193b (microRNA 193b)
- Mir542 (microRNA 542)
- Mllt3 (MLLT3, super elongation complex subunit)
- Mir99a (microRNA 99a)
- Terc (telomerase RNA component)
- Fbxo21 (F-box protein 21)
- Hmga1 (high mobility group AT-hook 1)
- Hoxb4 (homeo box B4)
- Srf (serum response factor)
- Braf (B-Raf proto-oncogene, serine/threonine kinase)
- Tet2 (tet methylcytosine dioxygenase 2)
- Mir542-2 (microRNA mir-542-2)

Identifier: GO:0002244
Synonyms: haematopoietic progenitor cell differentiation; haemopoietic progenitor cell differentiation; hemopoietic progenitor cell differentiation
Parent terms: is a cell differentiation; part of hemopoiesis
Child terms with annotated genes: myeloid progenitor cell differentiation (7); lymphoid progenitor cell differentiation (14); hematopoietic stem cell differentiation (30)
